# increased osteoid thickness

Organism: Mus musculus
Source: Mouse Genome Informatics, Mammalian Phenotype annotations of single-gene genotypes

increase in the width of the layer of newly formed organic bone matrix secreted by osteoblasts

Genes whose perturbation gives this phenotype (6):
- Ano6 (anoctamin 6): Ano6<tm1Avor>/Ano6<tm1Avor> PMID:22936354
- Ibsp (integrin binding sialoprotein): Ibsp<tm1Jeau>/Ibsp<tm1Jeau> PMID:18458111
- Fgf23 (fibroblast growth factor 23): Fgf23<tm1.1Kew>/Fgf23<tm1.1Kew> PMID:22006328
- Serpinf1 (serine (or cysteine) peptidase inhibitor, clade F, member 1): Serpinf1<tm1Craw>/Serpinf1<tm1Craw> PMID:23413146
- Dpp3 (dipeptidylpeptidase 3): Dpp3<tm1d(EUCOMM)Hmgu>/Dpp3<tm1d(EUCOMM)Hmgu> PMID:31295380
- Nbr1 (NBR1, autophagy cargo receptor): Nbr1<tm1Whca>/Nbr1<tm1Whca> PMID:20616007

Identifier: MP:0010929
Synonyms: increased prebone tissue thickness
Parent terms: is a abnormal osteoid thickness
